Organism: Homo sapiens
Source: Harmonizome dataset DISEASES Text-mining Gene-Disease Association Evidence Scores
Set type: disease
Association: gene-disease associations from automated text-mining of biomedical literature
Measurement: association by text-mining

Genes (89):
USF1, APOB, LPL, APOC3, APOA1, COG2, APOA2, LPA, OSBPL2, LIPE, APOA5, CETP, SLC25A40, APOE, LCAT, RXRG, LYPLA2, TXNIP, OSBPL10, CERS4, INS, PLTP, MTTP, LDLR, OSBPL9,
HRAS, F11R, FADS3, C5AR2, XKR6, HMGCR, APOC4, PPARA, GABPA, PCSK9, C3, TGIF1, ZNF197, STARD8, SLC35G5, MYDGF, ADRB3, HAAO, FABP2, CRABP2, GABPB1, TPGS2, PCSK7, OSBP, USF2,
ABCA1, PPARG, GALNT2, TFPI2, CD96, SCARB1, ADD1, VSNL1, MNDA, MMAB, SULT2B1, LIPC, CRP, PON1, LRIG1, ATF6, TRIB1, LEPR, ANGPTL3, LEP, INSC, HNF4A, IL1R2, PLD2, TXN,
SCARB2, PCDH15, TCF7L2, CD36, TNFRSF25, CHD1L, APOBEC3G, SERPINE1, LST1, TNFRSF1A, APOC1, GOT2, BACE2, APOA4

Gene list: familial combined hyperlipidemia
OMIM mapping confirmed by DO. [SN]. (Human Disease Ontology, DOID_13809)
